SHCBP1 (Homo sapiens): relations recorded in curated interaction databases

SHCBP1 interacts with ANLN (BioGRID) [PMID 31586073]; ASIC5 (BioGRID) [PMID 33961781]; ATG16L1 (BioGRID) [PMID 37689310]; CAPZB (BioGRID) [PMID 35271311]; CBX3 (BioGRID) [PMID 35831314]; CENPA (BioGRID) [PMID 15009096]; CEP170 (IntAct) [PMID 35709258]; CHMP4B (BioGRID) [PMID 31586073]; COPZ1 (BioGRID) [PMID 35271311]; CUL4A (BioGRID) [PMID 35831314]; DDB1 (BioGRID) [PMID 35831314]; DHX38 (BioGRID) [PMID 35831314]; DUSP13A (BioGRID) [PMID 28675297]; DUSP13B (BioGRID) [PMID 28675297]; GYPB (IntAct/BioGRID) [PMID 28514442, 33961781]; H3C1 (IntAct/BioGRID) [PMID 29568061]; H3C10 (IntAct/BioGRID) [PMID 29568061]; H3C11 (IntAct/BioGRID) [PMID 29568061]; H3C12 (IntAct/BioGRID) [PMID 29568061]; H3C2 (IntAct/BioGRID) [PMID 29568061]; H3C3 (IntAct/BioGRID) [PMID 29568061]; H3C4 (IntAct/BioGRID) [PMID 29568061]; H3C6 (IntAct/BioGRID) [PMID 29568061]; H3C7 (IntAct/BioGRID) [PMID 29568061]; H3C8 (IntAct/BioGRID) [PMID 29568061].
SHCBP1 interacts with HDAC1 (BioGRID) [PMID 35831314]; HSPA5 (BioGRID) [PMID 35831314]; HSPA8 (BioGRID) [PMID 35831314]; KIF14 (BioGRID) [PMID 31586073]; KIF23 (IntAct/BioGRID) [PMID 26496610, 31586073, 35271311, 35831314]; KRBA1 (IntAct/BioGRID) [PMID 28514442, 33961781]; MICAL3 (IntAct) [PMID 27528609]; MKI67 (IntAct/BioGRID) [PMID 26949251]; MYC (BioGRID) [PMID 29467282]; NOL9 (IntAct/BioGRID) [PMID 28514442, 33961781]; NUP93 (BioGRID) [PMID 35831314]; NXF1 (BioGRID) [PMID 22658674]; PRKCA (IntAct/BioGRID) [PMID 28514442, 33961781]; PRKCB (IntAct/BioGRID) [PMID 25852190, 32707033]; PRKN (BioGRID) [PMID 35509820]; PRNP (BioGRID) [PMID 36543142]; PSG9 (IntAct/BioGRID) [PMID 26186194, 28514442, 33961781]; RACGAP1 (IntAct/BioGRID) [PMID 26496610, 28514442, 32203420, 33961781, 35271311]; RBBP4 (BioGRID) [PMID 35831314]; RCHY1 (BioGRID) [PMID 34091597]; RECQL4 (BioGRID) [PMID 29229926]; RING1 (BioGRID) [PMID 35831314]; RNF2 (BioGRID) [PMID 35831314]; RPL36AL (BioGRID) [PMID 33961781]; RRP1B (IntAct) [PMID 20926688].
SHCBP1 interacts with RSF1 (BioGRID) [PMID 35831314]; SFN (IntAct/BioGRID) [PMID 15778465]; SH3KBP1 (BioGRID) [PMID 19531213]; SHC1 (BioGRID/HPRD) [PMID 10086341]; SMARCA5 (BioGRID) [PMID 35831314]; SOX2 (IntAct/BioGRID) [PMID 23667531]; SRRT (BioGRID) [PMID 35831314]; SRSF11 (BioGRID) [PMID 22939629]; SSRP1 (BioGRID) [PMID 35831314]; SULF2 (BioGRID) [PMID 33961781]; SUPT16H (BioGRID) [PMID 35831314]; TRIM67 (BioGRID) [PMID 36215168]; TUBB4B (BioGRID) [PMID 35831314]; UBC (IntAct) [PMID 20360068, 26496610]; USP49 (IntAct/BioGRID) [PMID 19615732]; VIRMA (BioGRID) [PMID 35831314]; WDR11 (BioGRID) [PMID 35831314]; WTAP (BioGRID) [PMID 35831314]; YWHAB (BioGRID) [PMID 35271311]; YWHAE (BioGRID) [PMID 23472066, 35271311]; YWHAG (IntAct/BioGRID) [PMID 15324660, 17353931, 28514442, 33961781, 35271311]; YWHAH (IntAct/BioGRID) [PMID 28514442, 33961781, 35271311]; YWHAQ (BioGRID) [PMID 35271311]; YWHAZ (BioGRID) [PMID 35271311]; ZC3H13 (BioGRID) [PMID 35831314].
SHCBP1 interacts with ZFP91 (BioGRID) [PMID 35831314]; ZNF136 (BioGRID) [PMID 33961781]; ZNF276 (BioGRID) [PMID 33961781]; ZNF3 (IntAct/BioGRID) [PMID 28514442, 33961781]; ZNF331 (IntAct/BioGRID) [PMID 28514442, 33961781]; ZNF408 (IntAct/BioGRID) [PMID 28514442, 33961781]; ZNF414 (IntAct/BioGRID) [PMID 28514442, 33961781]; ZNF563 (IntAct/BioGRID) [PMID 28514442, 33961781]; ZNF574 (IntAct/BioGRID) [PMID 28514442, 33961781]; ZNF777 (BioGRID) [PMID 33961781]; ZNF785 (IntAct/BioGRID) [PMID 28514442, 33961781]; ZUP1 (IntAct/BioGRID/HPRD) [PMID 16189514].
SHCBP1 is in a complex with BMI1 (CORUM) [PMID 15009096]; CBX3 (CORUM) [PMID 15009096]; CBX8 (CORUM) [PMID 15009096]; CENPA (CORUM) [PMID 15009096]; CENPB (CORUM) [PMID 15009096]; CENPC (CORUM) [PMID 15009096]; CENPH (CORUM) [PMID 15009096]; CENPI (CORUM) [PMID 15009096]; CENPK (CORUM) [PMID 15009096]; CENPL (CORUM) [PMID 15009096]; CENPM (CORUM) [PMID 15009096]; CENPO (CORUM) [PMID 15009096]; CENPU (CORUM) [PMID 15009096]; COBLL1 (CORUM) [PMID 15009096]; CUL4A (CORUM) [PMID 15009096]; DDB1 (CORUM) [PMID 15009096]; DHX38 (CORUM) [PMID 15009096]; FBL (CORUM) [PMID 15009096]; HSPA5 (CORUM) [PMID 15009096]; HSPA8 (CORUM) [PMID 15009096]; KIF23 (CORUM) [PMID 15009096]; NUP93 (CORUM) [PMID 15009096]; PLPPR3 (CORUM) [PMID 15009096]; RACGAP1 (CORUM) [PMID 15009096]; RING1 (CORUM) [PMID 15009096].
SHCBP1 is in a complex with RNF2 (CORUM) [PMID 15009096]; RSF1 (CORUM) [PMID 15009096]; SMARCA5 (CORUM) [PMID 15009096]; SRRT (CORUM) [PMID 15009096]; SSRP1 (CORUM) [PMID 15009096]; SUPT16H (CORUM) [PMID 15009096]; VIRMA (CORUM) [PMID 15009096]; WDR11 (CORUM) [PMID 15009096]; WTAP (CORUM) [PMID 15009096]; ZC3H13 (CORUM) [PMID 15009096]; ZFP91 (CORUM) [PMID 15009096].